Organism: Drosophila melanogaster
Source: FlyBase gene groups

Members (5):
agt, CG17219, CG5339, Dph5, Ntmt

Gene group: Unclassified protein methyltransferases (PMETH-U)
Identifier: FBgg0001148
Parent terms: subgroup of Protein methyltransferases (P-METH)
